Gene set: Golgi cisterna
Species: Homo sapiens
Database: Enrichr library Jensen COMPARTMENTS
Set type: proteins located in a subcellular compartment
Resource: http://compartments.jensenlab.org/

Genes (88):
- AP4M1 (adaptor related protein complex 4 subunit mu 1)
- APH1A (aph-1A gamma-secretase subunit)
- ARAP1 (ArfGAP with RhoGAP domain, ankyrin repeat and PH domain 1)
- ASAP2 (ArfGAP with SH3 domain, ankyrin repeat and PH domain 2)
- ATL1 (atlastin GTPase 1)
- B3GALT6 (beta-1,3-galactosyltransferase 6)
- B4GALNT3 (beta-1,4-N-acetyl-galactosaminyltransferase 3)
- B4GALNT4 (beta-1,4-N-acetyl-galactosaminyltransferase 4)
- B4GALT1 (beta-1,4-galactosyltransferase 1)
- B4GALT2 (beta-1,4-galactosyltransferase 2)
- B4GALT3 (beta-1,4-galactosyltransferase 3)
- B4GALT4 (beta-1,4-galactosyltransferase 4)
- B4GALT6 (beta-1,4-galactosyltransferase 6)
- B4GALT7 (beta-1,4-galactosyltransferase 7)
- BCAP31 (B cell receptor associated protein 31)
- BET1 (Bet1 golgi vesicular membrane trafficking protein)
- CANT1 (calcium activated nucleotidase 1)
- CHPF (chondroitin polymerizing factor)
- CHPF2 (chondroitin polymerizing factor 2)
- CHSY1 (chondroitin sulfate synthase 1)
- CHSY3 (chondroitin sulfate synthase 3)
- CIT (citron rho-interacting serine/threonine kinase)
- COG3 (component of oligomeric golgi complex 3)
- CSGALNACT1 (chondroitin sulfate N-acetylgalactosaminyltransferase 1)
- CSGALNACT2 (chondroitin sulfate N-acetylgalactosaminyltransferase 2)
- FUT1 (fucosyltransferase 1 (H blood group))
- FUT2 (fucosyltransferase 2 (H blood group))
- FUT3 (fucosyltransferase 3 (Lewis blood group))
- FUT4 (fucosyltransferase 4)
- FUT5 (fucosyltransferase 5)
- FUT6 (fucosyltransferase 6)
- FUT7 (fucosyltransferase 7)
- FUT8 (fucosyltransferase 8)
- FUT9 (fucosyltransferase 9)
- GAL3ST2 (galactose-3-O-sulfotransferase 2)
- GAL3ST3 (galactose-3-O-sulfotransferase 3)
- GAL3ST4 (galactose-3-O-sulfotransferase 4)
- GALNT1 (polypeptide N-acetylgalactosaminyltransferase 1)
- GALNT2 (polypeptide N-acetylgalactosaminyltransferase 2)
- GALNT3 (polypeptide N-acetylgalactosaminyltransferase 3)
- GCNT1 (glucosaminyl (N-acetyl) transferase 1)
- GOLGA1 (golgin A1)
- GOLGA2 (golgin A2)
- GOLGA3 (golgin A3)
- GOLGA5 (golgin A5)
- GOLGA8A (golgin A8 family member A)
- GOLGA8B (golgin A8 family member B)
- GOLGA8IP (golgin A8 family member I, pseudogene)
- GOLIM4 (golgi integral membrane protein 4)
- GOLPH3 (golgi phosphoprotein 3)
- GOLPH3L (golgi phosphoprotein 3 like)
- GOSR1 (golgi SNAP receptor complex member 1)
- GPHRB (golgi pH regulator B)
- HACE1 (HECT domain and ankyrin repeat containing E3 ubiquitin protein ligase 1)
- HID1 (HID1 domain containing)
- INPP5E (inositol polyphosphate-5-phosphatase E)
- LLGL1 (LLGL scribble cell polarity complex component 1)
- MOB4 (MOB family member 4, phocein)
- NAGPA (N-acetylglucosamine-1-phosphodiester alpha-N-acetylglucosaminidase)
- NECAB3 (N-terminal EF-hand calcium binding protein 3)
- NSG2 (neuronal vesicle trafficking associated 2)
- NUCB1 (nucleobindin 1)
- PITPNM1 (phosphatidylinositol transfer protein membrane associated 1)
- POFUT3 (protein O-fucosyltransferase 3)
- POFUT4 (protein O-fucosyltransferase 4)
- PSENEN (presenilin enhancer, gamma-secretase subunit)
- RAB21 (RAB21, member RAS oncogene family)
- RAB30 (RAB30, member RAS oncogene family)
- RAB34 (RAB34, member RAS oncogene family)
- SAR1B (secretion associated Ras related GTPase 1B)
- SCFD1 (sec1 family domain containing 1)
- SGMS1 (sphingomyelin synthase 1)
- SMPD3 (sphingomyelin phosphodiesterase 3)
- SORL1 (sortilin related receptor 1)
- SORT1 (sortilin 1)
- ST3GAL1 (ST3 beta-galactoside alpha-2,3-sialyltransferase 1)
- ST3GAL2 (ST3 beta-galactoside alpha-2,3-sialyltransferase 2)
- ST3GAL3 (ST3 beta-galactoside alpha-2,3-sialyltransferase 3)
- ST3GAL4 (ST3 beta-galactoside alpha-2,3-sialyltransferase 4)
- ST6GAL1 (ST6 beta-galactoside alpha-2,6-sialyltransferase 1)
- ST6GAL2 (ST6 beta-galactoside alpha-2,6-sialyltransferase 2)
- STX16 (syntaxin 16)
- TMED2 (transmembrane p24 trafficking protein 2)
- TMED3 (transmembrane p24 trafficking protein 3)
- TMEM115 (transmembrane protein 115)
- TMEM59 (transmembrane protein 59)
- UXS1 (UDP-glucuronate decarboxylase 1)
- YIPF5 (Yip1 domain family member 5)
